Organism: Danio rerio
Source: Gene Ontology annotations
Aspect: biological process
Evidence codes: IMP mutant phenotype; ISS sequence or structural similarity

Genes annotated directly (2):
- abcb10 (ATP binding cassette subfamily B member 10): involved in, IMP PMID:28808058
- abcb7 (ATP binding cassette subfamily B member 7): involved in, ISS

GO term: positive regulation of heme biosynthetic process
Any process that activates or increases the frequency, rate or extent of the chemical reactions and pathways resulting in the formation of heme.
Identifier: GO:0070455
Synonyms: positive regulation of haem biosynthetic process; positive regulation of heme anabolism; positive regulation of heme biosynthesis; positive regulation of heme formation; positive regulation of heme synthesis; up regulation of heme biosynthetic process
Parent terms: is a regulation of heme biosynthetic process; is a positive regulation of tetrapyrrole biosynthetic process
Regulates: positively regulates heme biosynthetic process
